Organism: Mus musculus
Source: TFLink, small- and large-scale evidence (part 1 of 2)

Targets (5747):
1110004F10Rik, 1500011B03Rik, 1700001O22Rik, 1700003F12Rik, 1700018B08Rik, 1700028K03Rik, 1810010H24Rik, 1810062G17Rik, 2010109A12Rik, 2310057M21Rik, 2410002F23Rik, 2700049A03Rik, 2810408A11Rik, 3110070M22Rik, 3110082J24Rik, 4930408O17Rik, 4930447A16Rik, 4930447C04Rik, 4930469K13Rik, 4930519P11Rik, 4930523C07Rik, 4930524J08Rik, 4930544D05Rik, 4933424G06Rik, 4933427D06Rik,
4933428G20Rik, 5730522E02Rik, 5730596B20Rik, 6430548M08Rik, 6820408C15Rik, 8030441M13Rik, 8030474K03Rik, 9430015G10Rik, A230052G05Rik, A330017A19Rik, A530084C06Rik, A730061H03Rik, A930002H24Rik, A930004D18Rik, A930033H14Rik, AA474408, Aacs, Aadat, Aar2, Aarsd1, Aasdhppt, Aatf, Aatk, Abat, Abca1,
Abca16, Abca2, Abca5, Abcb6, Abcb8, Abcc1, Abcc10, Abcc3, Abcc4, Abcc6, Abce1, Abcf3, Abhd13, Abhd15, Abhd16a, Abhd17c, Abhd3, Abhd5, Abi2, Abl2, Ablim2, Abr, Abraxas2, Acaa1a, Acaca,
Acad11, Acad8, Acad9, Acadsb, Acan, Acap3, Acat1, Acbd3, Acbd4, Acbd5, Acbd7, Accsl, Ace, Acer2, Ache, Ackr3, Acot4, Acot7, Acp2, Acp3, Acp5, Acp6, Acsf3, Acsl1, Acsl6,
Actb, Actg1, Actn2, Actn3, Actn4, Actr1b, Actr3, Actr3b, Acvr1b, Acvr1c, Acvr2a, Acvrl1, Adad1, Adad2, Adam11, Adam15, Adam22, Adam23, Adam33, Adam9, Adamts14, Adamts18, Adamts19, Adamts2, Adamts20,
Adamts3, Adamts6, Adamts8, Adamts9, Adamtsl3, Adap1, Adarb1, Adat1, Adck1, Adck2, Adcy1, Adcy3, Adcy5, Adcy9, Add1, Add3, Adgra3, Adgrb1, Adgrb2, Adgrb3, Adgrg1, Adgrg2, Adgrg4, Adgrg6, Adgrl1,
Adgrl2, Adgrl3, Adm, Adnp, Adora1, Adora2b, Adprh, Adprs, Adra1b, Adra1d, Adra2b, Adrb1, Adrb2, Adss1, Aebp1, Aebp2, Afap1, Afdn, Aff1, Aff4, Afg2a, Afg3l1, Aga, Agap1, Agap3,
Agbl3, Ager, Agfg2, Agk, Ago4, Agpat2, Agpat3, Agpat5, Agps, Agtpbp1, Ahcyl1, Ahdc1, Ahi1, Aip, Ajap1, Ak2, Ak3, Ak4, Ak8, Akain1, Akap1, Akap11, Akap13, Akap5, Akap7,
Akip1, Akirin2, Akr1c19, Akt1, Akt1s1, Akt2, Akt3, Aktip, Alad, Alcam, Aldh1a2, Aldh1a3, Aldh1b1, Aldh1l2, Aldh4a1, Aldh5a1, Aldh7a1, Aldh9a1, Aldoa, Alg11, Alg6, Alk, Alox5, Aloxe3, Alpk1,
Alpl, Als2, Als2cl, Alx1, Alx3, Alyref, Alyref2, Amfr, Amigo1, Amigo2, Ammecr1, Amotl2, Amz1, Anapc10, Anapc11, Anapc4, Anapc5, Ang, Ank1, Ank2, Ankrd12, Ankrd13b, Ankrd13d, Ankrd16, Ankrd24,
Ankrd28, Ankrd29, Ankrd33b, Ankrd34b, Ankrd37, Ankrd40, Ankrd55, Ankrd60, Ankrd63, Ankrd9, Anks1b, Anks6, Ankzf1, Ano1, Ano10, Ano4, Anp32a, Anp32b, Anp32e, Antxr2, Anxa2, Anxa2r2, Anxa3, Anxa6, Ap1g1,
Ap1s1, Ap1s2, Ap1s3, Ap2a1, Ap3b1, Ap3b2, Ap3m1, Ap3s2, Ap5b1, Ap5m1, Apba2, Apbb1, Apbb2, Apc, Apex1, Aph1c, Apoh, Appl2, Aprt, Aqp11, Aqp2, Aqp3, Aqp5, Arap1, Arap2,
Arc, Arcn1, Areg, Arf3, Arf4, Arf5, Arf6, Arfgap1, Arfgap3, Arfgef1, Arfgef3, Arfrp1, Arg2, Arhgap10, Arhgap20, Arhgap21, Arhgap22, Arhgap24, Arhgap26, Arhgap27, Arhgap29, Arhgap31, Arhgap33, Arhgap35, Arhgap39,
Arhgap4, Arhgap42, Arhgap44, Arhgdia, Arhgdig, Arhgef1, Arhgef10, Arhgef15, Arhgef16, Arhgef19, Arhgef25, Arhgef26, Arhgef28, Arhgef37, Arhgef39, Arhgef4, Arhgef40, Arid1a, Arid2, Arid3a, Arid3c, Arid5a, Arih2, Ark2c, Arl1,
Arl10, Arl14ep, Arl2bp, Arl4a, Arl4c, Arl8b, Armc2, Armc6, Armc7, Armc8, Armcx3, Arpc1b, Arpc3, Arpp19, Arpp21, Arrdc4, Arsg, Arvcf, Asah1, Asap1, Asap2, Asb7, Ascl1, Ascl2, Ascl4,
Ascl5, Ash2l, Asic1, Asic3, Asic4, Asns, Aspa, Asph, Asphd1, Asphd2, Aspscr1, Asrgl1, Asxl3, Atad1, Atad2, Atad3a, Atad5, Atcay, Ate1, Atf5, Atf6, Atf7, Atg14, Atg16l2, Atg3,
Atg4b, Atg4c, Atg9a, Atg9b, Atic, Atl3, Atm, Atn1, Atoh1, Atosb, Atp10a, Atp11a, Atp11c, Atp13a2, Atp13a3, Atp1a1, Atp1b1, Atp1b3, Atp23, Atp2a2, Atp2b1, Atp4a, Atp5f1d, Atp5f1e, Atp5mc1,
Atp5mc2, Atp5mc3, Atp5mk, Atp5pf, Atp6v0b, Atp6v0e2, Atp6v1e1, Atp6v1f, Atp6v1h, Atp7a, Atp7b, Atp8b1, Atp8b2, Atp8b3, Atp9a, Atpaf1, Atpaf2, Atrn, Atrnl1, Atrx, Atxn1, Atxn2, Atxn7, Atxn7l1, Atxn7l2,
AU041133, Auh, Aurka, Aurkaip1, Aurkb, Auts2, Aven, Axin1, Axl, Azin2, B3galnt1, B3galnt2, B3galt4, B3gat1, B3gnt2, B3gnt7, B430218F22Rik, B4galnt2, B4galnt3, B4galnt4, B4galt2, B4galt3, B4galt5, B930094E09Rik, Babam1,
Babam2, Bace1, Bach2, Bad, Bag5, Bahcc1, Bahd1, Baiap2, Baiap2l2, Bambi, Banf1, Bap1, Bard1, Barhl1, Barhl2, Barx1, Barx2, Basp1, Batf3, Baz1a, Baz2b, Bbip1, Bbof1, Bbx, BC016579,
BC025920, BC030500, BC034090, BC049762, Bcan, Bcap29, Bcar3, Bcl11a, Bcl11b, Bcl2, Bcl2l1, Bcl2l11, Bcl2l12, Bcl3, Bcl7b, Bcl7c, Bcl9l, Bclaf3, Bcor, Bcorl1, Bdnf, Bdp1, Begain, Bend4, Bend5,
Bend6, Bend7, Bfsp1, Bhlhe23, Bhlhe40, Bhlhe41, Bicc1, Bicd1, Bicdl1, Bid, Bik, Bin1, Bin2, Birc5, Blm, Bloc1s1, Bloc1s2, Bloc1s3, Bltp3a, Bmal1, Bmf, Bmi1, Bmp1, Bmp6, Bmp7,
Bmp8a, Bmp8b, Bmper, Bmpr1a, Bmpr1b, Bmpr2, Bms1, Bmyc, Bnc1, Bnc2, Bod1l, Bok, Bola2, Bola3, Boll, Borcs7, Braf, Brat1, Brca2, Brd10, Brd2, Brd3, Brd4, Brd7, Brdt,
Brf2, Brinp2, Brip1, Brme1, Brms1l, Brsk2, Bspry, Bst2, Btaf1, Btbd18, Btbd2, Btbd6, Btbd7, Btbd8, Btbd9, Btg3, Bud23, Bzw1, C1galt1, C1qbp, C1ql1, C1ql2, C1ql4, C2, C2cd3,
C2cd5, Ca10, Ca11, Ca2, Ca7, Cab39, Cables1, Cabp7, Cabyr, Cacna1a, Cacna1b, Cacna1c, Cacna1d, Cacna1g, Cacna1h, Cacna2d2, Cacna2d3, Cacnb2, Cacnb3, Cacnb4, Cacng4, Cacng6, Cad, Cadm2, Cadm4,
Cadps2, Cage1, Calb1, Calb2, Calcoco1, Calm1, Calm2, Calm3, Camk1d, Camk1g, Camk2b, Camk2d, Camk2n2, Camkk1, Camkk2, Camkv, Caml, Camsap1, Camta1, Cand1, Capn10, Capn2, Capstert, Card10, Carhsp1,
Carm1, Carmil3, Cars1, Cars2, Casc3, Casd1, Caskin1, Caskin2, Casp2, Casp7, Castor2, Casz1, Catsper2, Catsperg1, Catsperz, Cav2, Cbarp, Cbfa2t2, Cbfa2t3, Cbfb, Cblc, Cbll1, Cbln1, Cbln2, Cbr4,
Cbs, Cbx2, Cbx4, Cbx6, Cbx7, Cc2d1a, Cc2d1b, Ccbe1, Ccdc106, Ccdc116, Ccdc127, Ccdc13, Ccdc134, Ccdc136, Ccdc137, Ccdc138, Ccdc146, Ccdc148, Ccdc149, Ccdc158, Ccdc17, Ccdc171, Ccdc172, Ccdc18, Ccdc184,
Ccdc186, Ccdc191, Ccdc30, Ccdc34, Ccdc40, Ccdc50, Ccdc57, Ccdc59, Ccdc6, Ccdc74a, Ccdc77, Ccdc85b, Ccdc85c, Ccdc88a, Ccdc88c, Ccdc9, Ccdc92, Ccer2, Cchcr1, Ccl25, Ccl27a, Ccn2, Ccna1, Ccnd2, Ccnd3,
Ccne1, Ccne2, Ccng2, Ccni, Ccnj, Ccnjl, Ccnk, Ccno, Ccnt1, Ccnyl1, Ccr4, Ccs, Ccsap, Ccser1, Cct3, Cct7, Ccz1, Cd109, Cd164, Cd22, Cd248, Cd24a, Cd276, Cd2ap, Cd2bp2,
Cd47, Cd55, Cd82, Cd83, Cd9, Cdc123, Cdc14a, Cdc20, Cdc20b, Cdc25a, Cdc37l1, Cdc40, Cdc42bpa, Cdc42ep1, Cdc42ep3, Cdc42ep4, Cdc42se1, Cdc6, Cdca2, Cdca7l, Cdh13, Cdh2, Cdh23, Cdh3, Cdh4,
Cdh7, Cdh8, Cdip1, Cdipt, Cdiptos, Cdk14, Cdk16, Cdk5, Cdk5r2, Cdk5rap3, Cdk6, Cdk8, Cdkl2, Cdkn2a, Cds1, Cdv3, Cdx1, Cdyl, Cdyl2, Cebpa, Cebpb, Cebpd, Cecr2, Celf2, Celf3,
Celf4, Celsr1, Celsr2, Celsr3, Cemip, Cenatac, Cenpa, Cenpf, Cenpk, Cenpn, Cenps, Cenpt, Cenpu, Cenpv, Cenpw, Cenpx, Cep104, Cep112, Cep126, Cep135, Cep170b, Cep192, Cep290, Cep295, Cep350,
Cep41, Cep44, Cep55, Cep57l1, Cep70, Cep83, Cercam, Cers1, Cers2, Cers4, Cers5, Cers6, Cetn3, Cfap100, Cfap184, Cfap20, Cfap20dc, Cfap263, Cfap298, Cfap410, Cfap57, Cfap69, Cfap77, Cfap97, Cfi,
Cflar, Cgas, Cgref1, Chadl, Chaf1b, Chchd2l2, Chchd3, Chchd4, Chchd6, Chd7, Chd9, Chek1, Cherp, Chka, Chmp1a, Chmp2b, Chmp6, Chmp7, Chn1, Chn2, Chordc1, Chp1, Chpf, Chpt1, Chrac1,
Chrd, Chrm2, Chrna3, Chrnb2, Chst10, Chst12, Chst15, Chst5, Chst8, Chsy1, Chtf8, Chtop, Ciao2b, Ciart, Cib1, Cibar1, Cic, Cilk1, Cilp2, Cimap1b, Cinp, Cip2a, Cipc, Cirbp, Cisd1,
Cisd2, Cish, Cit, Cited1, Ciz1, Ckap2, Ckap4, Ckap5, Ckb, Cklf, Clcc1, Clcn2, Clcn3, Cldn7, Clec2l, Clic4, Clk2, Clk3, Clk4, Clns1a, Clptm1l, Clstn1, Clstn2, Clstn3, Cltb,
Cltc, Cluh, Clvs2, Cmc1, Cmc2, Cmklr1, Cmtm7, Cmtr2, Cmya5, Cnih2, Cnih3, Cnksr1, Cnn1, Cnn2, Cnn3, Cnnm2, Cnnm4, Cnot2, Cnot4, Cnot6l, Cnot7, Cnot9, Cnppd1, Cnpy1, Cnr1,
Cntd1, Cntln, Coa3, Coa8, Coasy, Cobll1, Cog6, Col12a1, Col13a1, Col14a1, Col1a2, Col26a1, Col27a1, Col2a1, Col4a1, Col4a2, Col5a1, Col8a2, Col9a3, Commd10, Commd2, Commd3, Commd7, Comp, Comtd1,
Cop1, Copb1, Coprs, Cops3, Cops6, Cops7a, Cops7b, Cops8, Cops9, Copz2, Coq2, Coq8a, Corin, Coro1a, Coro2a, Coro6, Cox15, Cox16, Cox4i1, Cox5a, Cox5b, Cox5b-ps, Cox6c, Cox7a2, Cox7a2l,
Coxfa4l2, Cpe, Cpeb1, Cpeb2, Cpeb3, Cpm, Cpne2, Cpne5, Cpne7, Cpne8, Cpsf3, Cpsf6, Cpt1a, Cpt1c, Cptp, Cpz, Cr1l, Crabp1, Cracd, Cracdl, Cracr2a, Cracr2b, Cramp1, Crb3, Creb1,
Creb3, Creb3l1, Crebzf, Creld1, Crem, Crhr1, Crhr2, Crim1, Crip2, Cript, Crispld2, Crkl, Crlf1, Crmp1, Crot, Crtc1, Cryab, Cryba2, Crybg1, Crybg2, Crygn, Cryl1, Cryz, Cryzl1, Csf1,
Csk, Csmd1, Csmd2, Csnk1g1, Cspg5, Csrnp2, Csrp1, Cstf1, Cstf2t, Ctbp2, Ctdsp1, Ctdsp2, Ctdspl, Cth, Cthrc1, Ctnna3, Ctnnb1, Ctnnbip1, Ctns, Ctps1, Ctps2, Ctsc, Ctsd, Cttnbp2, Ctu2,
Cuedc1, Cul1, Cul4a, Cul9, Cutc, Cux1, Cux2, Cwh43, Cx3cl1, Cxadr, Cxcl16, Cxcl3, Cxcl5, Cxcr4, Cxxc4, Cxxc5, Cyb561, Cyb5b, Cyb5d1, Cyb5d2, Cyb5r1, Cyb5r2, Cyb5r4, Cycs, Cyfip2,
Cyld, Cyp1b1, Cyp24a1, Cyp26a1, Cyp2u1, Cyp39a1, Cyp46a1, Cyp51, Cyrib, Cys1, D16Ertd472e, D1Pas1, D430041D05Rik, D5Ertd579e, D630045J12Rik, D930020B18Rik, D930048N14Rik, Dab1, Dab2, Dab2ip, Dag1, Dap, Dap3, Dapk1, Dapk2,
Daxx, Dazap1, Dazap2, Dbi, Dbil5, Dbn1, Dbndd2, Dbp, Dbpht2, Dbr1, Dcaf11, Dcaf13, Dcaf5, Dcaf6, Dcakd, Dcbld2, Dcdc2a, Dclk2, Dclre1c, Dcp1a, Dcp1b, Dcp2, Dcph1, Dcst1, Dctd,
Dcun1d2, Dcun1d5, Ddah2, Ddb2, Ddhd1, Ddhd2, Ddit4, Ddit4l, Ddn, Ddost, Ddr1, Ddrgk1, Ddx10, Ddx17, Ddx18, Ddx19b, Ddx20, Ddx23, Ddx24, Ddx25, Ddx39b, Ddx4, Ddx43, Ddx50, Ddx52,
Deaf1, Decr1, Defb30, Degs1, Degs2, Dek, Dennd11, Dennd5b, Depdc7, Dera, Derl3, Derpc, Des, Desi1, Desi2, Dffb, Dgat1, Dgat2, Dgcr8, Dgkh, Dgkz, Dguok, Dhcr24, Dhcr7, Dhodh,
Dhps, Dhrs11, Dhrs13, Dhrs3, Dhx16, Dhx29, Dhx32, Dhx33, Dhx37, Dhx38, Dhx40, Diablo, Diaph3, Dicer1, Dio3, Dip2c, Dipk1b, Dipk1c, Dis3, Dis3l, Disc1, Disp1, Disp2, Dixdc1, Dkc1,
Dlg1, Dlg2, Dlg3, Dlg5, Dlgap2, Dlgap4, Dlgap5, Dlk1, Dlk2, Dll1, Dll3, Dll4, Dlx1, Dlx2, Dlx3, Dlx4, Dlx6, Dmac2l, Dmap1, Dmbx1, Dmc1, Dmrt2, Dmrt3, Dmrta2, Dmrtb1,
Dmrtc2, Dmtn, Dmxl1, Dmxl2, Dnaaf1, Dnaaf2, Dnaaf6, Dnah17, Dnah6, Dnah7a, Dnah9, Dnai1, Dnai2, Dnaja2, Dnaja4, Dnajb3, Dnajb4, Dnajb6, Dnajb9, Dnajc11, Dnajc13, Dnajc14, Dnajc21, Dnajc22, Dnajc25,
Dnajc5, Dnajc8, Dnase2a, Dnlz, Dnm1, Dnm2, Dnmt3a, Dnmt3b, Dnttip1, Doc2a, Doc2b, Dock10, Dock3, Dock8, Dock9, Dok5, Donson, Dop1a, Dop1b, Dot1l, Dpep2, Dpf1, Dph1, Dpp4, Dpy19l3,
Dpy30, Dpysl2, Dpysl3, Dpysl5, Dr1, Dram1, Draxin, Drc10, Drc8, Drg2, Drgx, Drosha, Dscaml1, Dscc1, Dsel, Dsg2, Dsn1, Dst, Dtd1, Dtnb, Dtnbp1, Dtwd1, Dtymk, Duox2, Duoxa2,
Dus1l, Dus2, Dusp1, Dusp10, Dusp12, Dusp14, Dusp18, Dusp2, Dusp22, Dusp7, Dut, Dux, Duxf4, Dvl3, Dync2h1, Dynll1, Dynll2, Dyrk1a, Dyrk1b, Dyrk2, Dyrk3, Dysf, Dzip1, Dzip3, E030030I06Rik,
E130114P18Rik, E2f1, E2f6, E2f7, E2f8, Eaf2, Ears2, Ebag9, Ebf1, Ebf2, Ebf3, Ebf4, Ebna1bp2, Ecd, Ece1, Ece2, Ecel1, Echdc2, Eci2, Ecpas, Edf1, Edil3, Ednra, Edrf1, Eef1a1,
Eef1akmt3, Eef1akmt4, Eef1b2, Eef1d, Eef2k, Eefsec, Eeig1, Eeig2, Efcab14, Efcab7, Efcab9, Efcc1, Efhd1, Efl1, Efna1, Efna2, Efna3, Efna5, Efnb2, Efnb3, Efr3a, Egflam, Egln1, Egr2, Egr4,
Ehbp1, Ehd1, Ehhadh, Ehmt2, Ei24, Eid1, Eid2, Eif1ad, Eif2a, Eif2b4, Eif2b5, Eif3a, Eif3b, Eif3d, Eif4a1, Eif4a2, Eif4e, Eif4e2, Eif4g2, Eif4g3, Eif5a, Eif5a2, Elac1, Elane, Elapor2,
Elavl1, Elavl2, Elf1, Elf2, Elf3, Elf4, Elfn1, Elfn2, Elk4, Elmo1, Elmod2, Elovl2, Elovl3, Elovl4, Elovl5, Elovl7, Elp2, Emc1, Emc10, Emc3, Emc8, Emg1, Emid1, Emilin2, Emp2,
Emx2, En1, En2, Enah, Enc1, Endov, Engase, Enkd1, Enkur, Eno1, Enox1, Enpp1, Enpp4, Entpd1, Entpd2, Entpd5, Entpd6, Entpd8, Entrep1, Entrep2, Eomes, Ep400, Epb41, Epb41l3, Epb41l4a,
Epb41l4b, Epb41l5, Epc1, Epc2, Epcam, Epdr1, Epg5, Epha2, Epha4, Epha6, Epha7, Ephb2, Ephb6, Ephx4, Epm2aip1, Epn1, Epo, Epop, Eps15, Eps15l1, Eps8, Erbb3, Erbb4, Erbin, Erc1,
Ercc4, Ercc5, Ercc6, Ercc6l2, Ercc8, Erg28, Eri1, Erich2, Erich5, Erlec1, Erlin1, Ermp1, Ero1a, Errfi1, Espl1, Espn, Esr1, Esx1, Esyt1, Etfa, Etfdh, Ethe1, Etnk1, Ets1, Ets2,
Etv4, Etv6, Eva1b, Eva1c, Evc, Evc2, Evi5, Evi5l, Evpl, Evx1, Exd1, Exo1, Exoc2, Exoc5, Exoc6b, Exoc8, Exosc3, Ext2, Extl1, Extl2, Eya1, Eya4, Ezh1, Ezh2, Ezr,
F3, F930015N05Rik, Faah, Faap20, Fabp3, Fads2, Faf1, Fahd1, Faim, Fam110a, Fam110d, Fam117a, Fam120c, Fam124a, Fam131a, Fam131b, Fam131c, Fam133b, Fam13c, Fam149b, Fam167a, Fam168b, Fam169a, Fam171a1, Fam171a2,
Fam171b, Fam174b, Fam178b, Fam184b, Fam185a, Fam186b, Fam20b, Fam20c, Fam216a, Fam217b, Fam221a, Fam222a, Fam227b, Fam229a, Fam234b, Fam241b, Fam3c, Fam43a, Fam50a, Fam53a, Fam53b, Fam72a, Fam76b, Fam78a, Fam78b,
Fam89a, Fam91a1, Fam98a, Fam98c, Fan1, Fancd2, Fance, Fancg, Fanci, Fancl, Far1, Fars2, Fasn, Fastk, Fat4, Faxc, Fbh1, Fbll1, Fbln2, Fbln5, Fbn1, Fbn2, Fbrsl1, Fbxl16, Fbxl17,
Fbxl3, Fbxl5, Fbxl7, Fbxl8, Fbxo10, Fbxo11, Fbxo17, Fbxo2, Fbxo21, Fbxo22, Fbxo24, Fbxo25, Fbxo27, Fbxo30, Fbxo31, Fbxo33, Fbxo34, Fbxo36, Fbxo41, Fbxo42, Fbxo43, Fbxo44, Fbxo6, Fbxo7, Fbxo8,
Fbxo9, Fbxw11, Fbxw17, Fbxw2, Fbxw4, Fbxw7, Fcgr3, Fcho1, Fcna, Fcsk, Fdft1, Fdx2, Fdxr, Fermt2, Ferry3, Fev, Fezf1, Fezf2, Fgd4, Fgd6, Fgf11, Fgf12, Fgf15, Fgf18, Fgf20,
Fgf4, Fgf9, Fgfr1, Fgfr2, Fgfr3, Fgfrl1, Fhdc1, Fhl1, Fhl3, Fhl4, Fhod3, Fibcd1, Fibp, Figla, Fign, Fignl1, Filip1, Filip1l, Fip1l1, Fitm2, Fkbp14, Fkbp4, Fkbp5, Fkbp6, Fkbp7,
Fli1, Flot1, Flt1, Flt3, Flt3l, Flvcr1, Flvcr2, Flywch1, Fmnl1, Fmnl3, Fmo5, Fnbp1, Fnbp4, Fndc3a, Fndc4, Fndc7, Fnip2, Fnta, Fos, Fosl2, Foxa2, Foxb1, Foxb2, Foxc1, Foxd1,
Foxd4, Foxf1, Foxg1, Foxi3, Foxj1, Foxj2, Foxj3, Foxk1, Foxk2, Foxl1, Foxl2, Foxm1, Foxn2, Foxo1, Foxo3, Foxo4, Foxo6, Foxp1, Foxp2, Foxp4, Foxq1, Foxr1, Foxred1, Foxred2, Fpgs,
Fras1, Frat2, Frem2, Frg2f1, Frmd3, Frmd4a, Frmd5, Frmpd1, Frmpd4, Frrs1l, Frs3, Fry, Fscn1, Fsd1l, Fst, Fubp1, Furin, Fut10, Fut8, Fut9, Fxr1, Fxyd1, Fxyd7, Fyn, Fyttd1,
Fzd1, Fzd3, Fzd6, G2e3, G3bp1, G3bp2, Gab2, Gabbr1, Gabbr2, Gabpa, Gabpb1, Gabpb2, Gabra1, Gabra2, Gabra4, Gabrb1, Gabrb3, Gabrg3, Gabrq, Gad1, Gad2, Gadd45g, Gale, Galnt1, Galnt10,
Galnt11, Galnt12, Galnt16, Galnt17, Galnt18, Galnt2, Galnt3, Galnt4, Galnt6, Galnt7, Galnt9, Galr2, Galt, Gapvd1, Gar1, Garem2, Garin2, Garre1, Gart, Gas1, Gas2, Gas2l1, Gas7, Gata2, Gata4,
Gata5, Gata6, Gatad2a, Gatm, Gba2, Gbf1, Gbx1, Gbx2, Gcc1, Gcdh, Gcgr, Gchfr, Gck, Gclm, Gcn1, Gcnt4, Gcsh, Gdap2, Gde1, Gdf1, Gdf10, Gdf11, Gdf6, Gdi2, Gdnf,
Gdpd1, Gdpd5, Gdpgp1, Gemin2, Gemin4, Gemin7, Gen1, Get1, Get4, Gfi1b, Gfm1, Gfod2, Gfpt2, Gfra1, Gfra2, Gfra4, Gga2, Ggact, Ggct, Ggh, Ggnbp1, Ggps1, Ggt7, Gimap9, Gins1,
Gins4, Gipc2, Gipc3, Git2, Gja4, Gjb3, Gjc1, Gjd2, Gkap1, Glcci1, Gldn, Gli2, Gli3, Glis2, Glis3, Glod4, Glp1r, Glrb, Glrx2, Glrx5, Gls, Gls2, Gltp, Glul, Glyr1,
Gm10190, Gm10308, Gm10406, Gm10644, Gm10645, Gm10762, Gm10840, Gm11042, Gm1968, Gm20431, Gm20441, Gm20503, Gm20715, Gm2174, Gm21974, Gm21981, Gm21985, Gm21992, Gm2237, Gm26596, Gm266, Gm26602, Gm26938, Gm28043, Gm28047,
Gm28051, Gm28230, Gm28308, Gm28778, Gm29394, Gm29427, Gm3248, Gm3336, Gm3411, Gm3625, Gm3667, Gm42688, Gm42791, Gm42878, Gm42957, Gm43720, Gm5148, Gm5447, Gm5468, Gm5475, Gm5784, Gm6658, Gm7008, Gm8108, Gm815,
Gm8369, Gm9903, Gm9925, Gm9945, Gm9949, Gm9955, Gmcl1, Gmnn, Gmpr, Gnai1, Gnai2, Gnal, Gnao1, Gnas, Gnaz, Gnb1, Gnb1l, Gnb2, Gnb4, Gng10, Gng12, Gng4, Gnl1, Gnl3, Gnptg,
Gns, Golga4, Golga5, Golim4, Golt1b, Gon7, Gorasp2, Gosr1, Gosr2, Got1l1, Got2, Gp1bb, Gpaa1, Gpalpp1, Gpat2, Gpatch2, Gpatch4, Gpbp1, Gpc1, Gpc2, Gpc3, Gpc5, Gpc6, Gpd1l, Gphn,
Gpn1, Gpn3, Gpr137, Gpr137c, Gpr153, Gpr155, Gpr160, Gpr176, Gpr180, Gpr19, Gpr3, Gpr63, Gpr84, Gpr85, Gprasp2, Gprc5c, Gprin2, Gps1, Gpsm1, Gpsm2, Gpx4, Gramd1b, Gramd4, Grb10, Grb7,
Grem1, Grhl1, Grhpr, Grid1, Grid2, Grik2, Grik3, Grin2a, Grin2b, Grip1, Grk4, Grm2, Grm3, Grm4, Grm8, Grpel2, Grsf1, Gsc2, Gscdt, Gsdma2, Gse1, Gsk3b, Gsn, Gss, Gstk1,
Gstm5, Gsto1, Gstt2, Gstt3, Gsx1, Gsx2, Gtf2a1, Gtf2a2, Gtf2b, Gtf2e2, Gtf2f1, Gtf2f2, Gtf2h1, Gtf2i, Gtf2ird2, Gtf3a, Gtf3c2, Gtf3c3, Gtf3c6, Gtpbp3, Gtpbp6, Gucd1, Guf1, Gusb, Gxylt1,
H13, H1f4, H2-K1, H2-M5, H2-Q6, H2ac11, H2ac13, H2ac18, H2ac22, H2ac23, H2ac25, H2ac4, H2ac6, H2ac7, H2ac8, H2ax, H2az1, H2bc14, H2bc7, H3-3a, H3c1, H4c1, H60b, Hace1, Hacl2,
Hadh, Hagh, Haghl, Hand1, Hap1, Haspin, Haus6, Haus8, Hbq1b, Hccs, Hcfc2, Hcn1, Hcn3, Hcn4, Hcrtr1, Hdac7, Hddc2, Hddc3, Hdgfl3, Hdhd2, Hdhd5, Hectd2, Hectd3, Hecw2, Heg1,
Hells, Helq, Helt, Helz, Helz2, Hemk1, Hemk2, Henmt1, Herc3, Hes1, Hes2, Hes6, Hexim1, Hexim2, Hey2, Heyl, Hfm1, Hgh1, Hhat, Hhex, Hhip, Hhipl1, Hic1, Hid1, Hif1a,
Hilpda, Hinfp, Hint2, Hip1, Hipk2, Hipk3, Hira, Hirip3, Hist1h2ap, Hivep2, Hivep3, Hk2, Hlf, Hltf, Hlx, Hmcn1, Hmcn2, Hmg20a, Hmg20b, Hmga2, Hmgb1, Hmgb3, Hmgcr, Hmgcs1, Hmgn3,
Hmgxb4, Hmox1, Hmx1, Hmx2, Hmx3, Hnf1b, Hnrnpa0, Hnrnpd, Hnrnph1, Hnrnpk, Hnrnpll, Hnrnpr, Hoga1, Homer1, Homer2, Hook1, Hook3, Hopx, Hormad1, Hoxa10, Hoxa11, Hoxa2, Hoxa3, Hoxa4, Hoxa5,
Hoxa6, Hoxa7, Hoxa9, Hoxb13, Hoxb2, Hoxb3, Hoxb5, Hoxb7, Hoxb8, Hoxb9, Hoxc10, Hoxc11, Hoxc12, Hoxc13, Hoxc5, Hoxc6, Hoxc8, Hoxc9, Hoxd1, Hoxd10, Hoxd13, Hoxd3, Hoxd4, Hoxd8, Hoxd9,
Hpca, Hpcal4, Hpf1, Hps3, Hps5, Hrh1, Hrh3, Hrk, Hs2st1, Hs3st3a1, Hs3st3b1, Hs3st4, Hs6st2, Hs6st3, Hsd17b4, Hsd17b8, Hsf2, Hsf2bp, Hsf4, Hsf5, Hsp90aa1, Hsp90ab1, Hspa12a, Hspa1l, Hspa4,
Hspa4l, Hspa5, Hspb1, Hspb2, Hspbap1, Hspg2, Hsph1, Htr1b, Htr1d, Htr4, Htr6, Htr7, Htra2, Htra3, Htra4, Hunk, Hycc1, Hyi, Hyls1, Hyou1, Iah1, Iba57, Ica1l, Icam1, Icam5,
Ice1, Ice2, Icmt, Id3, Id4, Idh2, Idh3g, Ier5l, Iffo1, Iffo2, Ifi30, Ifitm10, Ifitm7, Ifngr1, Ifrd1, Ift140, Ift46, Ift56, Ift81, Igdcc4, Igf1r, Igf2, Igf2bp1, Igf2bp2, Igf2bp3,
Igf2r, Igfbp2, Igfbp4, Igfbp5, Igfbp7, Ighmbp2, Igsf3, Igsf8, Igsf9, Ihh, Ikbkb, Ikzf2, Ikzf3, Ikzf5, Il10rb, Il15ra, Il17d, Il1r2, Il1rap, Il23a, Il27ra, Il34, Il6ra, Il7, Ildr1,
Ildr2, Ilf3, Ilk, Ilkap, Immp1l, Immp2l, Immt, Impa1, Impdh1, Ina, Inafm1, Inafm2, Inava, Inca1, Inf2, Ing2, Ing3, Ing4, Ing5, Inhbb, Inhca, Inka2, Ino80d, Ino80e, Inpp1,
Inpp4a, Inpp4b, Inpp5f, Inpp5k, Insig2, Insl3, Insm1, Insr, Insrr, Insyn1, Ints1, Ints10, Ints12, Ints14, Ints2, Ints5, Intu, Ipo13, Ipo4, Ipo7, Iqank1, Iqcb1, Iqce, Iqsec1, Irak1,
Irak1bp1, Irak3, Irak4, Irf1, Irf2bp2, Irf5, Irf8, Irgq, Irs1, Irs2, Irx2, Irx3, Irx4, Irx5, Iscu, Isl1, Isl2, Islr, Islr2, Ism1, Ism2, Ist1, Itfg2, Itga1, Itga3,
Itga8, Itgav, Itgb1, Itgb1bp1, Itgb3bp, Itgb4, Itgb5, Itpk1, Itpka, Itpr1, Itpr2, Itpr3, Itpripl1, Ivns1abp, Iws1, Jade1, Jade2, Jade3, Jag2, Jak2, Jak3, Jakmip1, Jakmip3, Jam2, Jarid2,
Jazf1, Jdp2, Jkamp, Jmjd1c, Jmjd4, Jph3, Jph4, Jpt2, Jtb, Jun, Kalrn, Kank1, Kank4, Kansl1, Kansl1l, Kansl3, Kars1, Kat2b, Kat6b, Katnip, Kazald1, Kbtbd11, Kbtbd12, Kbtbd2, Kbtbd3,
Kbtbd7, Kbtbd8, Kcmf1, Kcna1, Kcna2, Kcna4, Kcna6, Kcnab2, Kcnab3, Kcnb1, Kcnb2, Kcnc1, Kcnc3, Kcnc4, Kcnd2, Kcnd3, Kcne3, Kcng2, Kcnh2, Kcnh3, Kcnh7, Kcnh8, Kcnip1, Kcnip2, Kcnj10,
Kcnj12, Kcnj2, Kcnj3, Kcnj4, Kcnk10, Kcnk15, Kcnk2, Kcnk6, Kcnk9, Kcnma1, Kcnmb4, Kcnn2, Kcnq2, Kcnq3, Kcnq4, Kcnq5, Kcns3, Kcnt1, Kcnt2, Kcp, Kctd1, Kctd12, Kctd13, Kctd15, Kctd17,
Kctd18, Kctd7, Kctd9, Kdg4, Kdm3a, Kdm4b, Kdm4c, Kdm4d, Kdm5a, Kdm5b, Kdm7a, Keap1, Khdrbs2, Kiaa0100, Kif13a, Kif16b, Kif17, Kif19a, Kif1c, Kif21b, Kif26a, Kif26b, Kif2a, Kif5c, Kifc1,
Kifc3, Kirrel1, Kiss1r, Kit, Kitl, Kl, Klc1, Klc2, Klc3, Klf10, Klf11, Klf13, Klf14, Klf15, Klf2, Klf3, Klf4, Klf7, Klf8, Klf9, Klhdc1, Klhdc10, Klhdc4, Klhl10, Klhl17,
Klhl22, Klhl29, Klhl32, Klhl35, Klrb1c, Klrg2, Kmt2a, Kmt2d, Kmt5a, Kmt5b, Kndc1, Knop1, Kpna1, Kpna2, Kpna6, Kpnb1, Krabd3, Kras, Krt87, Krtap4-27, Krtcap2, Krtcap3, Ksr1, Ksr2, Ktn1,
L1td1, L2hgdh, L3hypdh, L3mbtl3, L3mbtl4, Lactb2, Lad1, Lag3, Lama1, Lamc1, Lamc2, Lamp1, Lancl1, Lancl2, Lap3, Laptm4a, Large1, Larp1, Larp1b, Larp7, Las1l, Lasp1, Lats1, Lats2, Lbh,
Lbhd1, Lbx2, Lck, Lclat1, Lcn12, Lcor, Lcorl, Lcp1, Ldb1, Lef1, Lefty2, Lekr1, Lemd1, Lemd3, Leprotl1, Letm2, Letmd1, Lfng, Lgals1, Lgalsl, Lgi3, Lgi4, Lhfpl3, Lhfpl4, Lhfpl6,
Lhpp, Lhx1, Lhx2, Lhx4, Lhx5, Lhx6, Lhx8, Lhx9, Lif, Lifr, Lig4, Limch1, Limd2, Lin7b, Lin9, Lingo1, Lingo3, Lingo4, Lins1, Lipe, Litaf, Llgl1, Lmbr1l, Lmln, Lmna,
Lmnb1, Lmo2, Lmo3, Lmo7, Lmod1, Lmtk2, Lmx1a, Lnpep, Lnpk, Lonp2, Lonrf1, Lonrf2, Lonrf3, Loxl1, Lpar1, Lpar3, Lpcat1, Lpcat3, Lpcat4, Lpgat1, Lpin2, Lrat, Lratd1, Lrba, Lrch4,
Lrfn1, Lrfn4, Lrfn5, Lrig1, Lrig2, Lrmda, Lrp1, Lrp10, Lrp11, Lrp2, Lrp3, Lrp5, Lrp6, Lrp8, Lrr1, Lrrc1, Lrrc10b, Lrrc14, Lrrc2, Lrrc24, Lrrc27, Lrrc3, Lrrc4, Lrrc40, Lrrc41,
Lrrc45, Lrrc4b, Lrrc4c, Lrrc51, Lrrc56, Lrrc58, Lrrc63, Lrrc7, Lrrc73, Lrrc75a, Lrrc78, Lrrc8a, Lrrc8c, Lrrc8d, Lrrfip1, Lrrfip2, Lrriq4, Lrrtm1, Lrtm2, Lsamp, Lsm1, Lsm14a, Lsm14b, Lsm2, Lsm3,
Lsm7, Lss, Lta4h, Ltbp1, Ltbp2, LTO1, Ltv1, Luc7l, Luc7l2, Lurap1l, Ly6h, Lyar, Lyl1, Lypd1, Lypd4, Lypd6, Lypd6b, Lyrm4, Lysmd2, Lyzl4, Lyzl6, Lzic, Lzts3, Macf1, Macir,
Maco1, Macrod1, Macrod2, Macroh2a1, Macroh2a2, Mad2l1, Mad2l2, Madd, Maea, Mael, Maf, Maf1, Mafb, Maff, Maged1, Magi2, Magi3, Magohb, Majin, Mak, Mak16, Mal, Mamdc4, Mamstr, Man1a,
Man1a2, Man1c1, Man2a2, Man2b2, Manba, Maneal, Manf, Mansc1, Map10, Map1a, Map2k6, Map2k7, Map3k1, Map3k15, Map3k20, Map3k3, Map3k5, Map3k6, Map3k7, Map3k8, Map3k9, Map4k2, Map4k4, Map6, Map6d1,
Map7, Mapda, Mapk11, Mapk14, Mapk4, Mapk6, Mapk8, Mapk8ip1, Mapk8ip2, Mapkapk5, Mapkbp1, Mapre1, Mapre2, Marchf3, Marchf5, Marchf7, Marchf8, Mark1, Mars1, Mars2, Marveld1, Marveld3, Mast1, Mast2, Mast4,
Mat2b, Matcap1, Matn3, Mb21d2, Mbd3, Mbnl1, Mboat1, Mboat7, Mbp, Mbtd1, Mcam, Mcc, Mcidas, Mcm3, Mcm3ap, Mcm4, Mcm8, Mcmbp, Mcmdc2, Mcoln1, Mcoln2, Mcph1, Mcrip1, Mctp1, Mcur1,
Mdfi, Mdfic2, Mdga1, Mdga2, Mdk, Mdm4, Mdn1, Me2, Meaf6, Mecom, Med12l, Med13l, Med17, Med18, Med21, Med22, Med26, Med31, Med7, Mef2a, Mef2c, Mef2d, Megf10, Megf11, Megf6

Transcription factor: Rybp (RING1 and YY1 binding protein)
